Organism: Pseudomonas aeruginosa PAO1
Source: Gene Ontology annotations
Aspect: molecular function
Evidence codes: IEA electronic annotation

Genes annotated directly (1):
- cysH (phosphoadenosine phosphosulfate reductase): enables, IEA

GO term: phosphoadenylyl-sulfate reductase (thioredoxin) activity
Catalysis of the reaction: adenosine 3',5'-diphosphate + H+ + sulfite + thioredoxin disulfide = 3'-phospho-5'-adenylyl sulfate + thioredoxin. Thioredoxin disulfide is the oxidized form of thioredoxin; 3'-phosphoadenosine 5'-phosphosulfate is also known as PAPS.
Identifier: GO:0004604
Synonyms: phosphoadenylyl-sulphate reductase (thioredoxin) activity
Parent terms: is a oxidoreductase activity, acting on a sulfur group of donors, disulfide as acceptor
